Organism: Homo sapiens
Source: Harmonizome dataset GWASdb SNP-Phenotype Associations
Set type: phenotype
Association: gene-phenotype associations by manual GWAS curation
Measurement: genetic association by data aggregation from genome-wide association and other genetic association studies

Genes (365):
HLA-DRA IL23R STAT4 TSBP1 LPP ATG16L1 NOTCH4 TNXB BLTP1 OTUD3 ATXN2 ITGAM HLA-DPA1 ERBB3 BAG6 TAP2 MCCD1 CARINH HLA-F-AS1 EHMT2 CLEC16A HLA-DMB C2 NAA25 CD58
NKX2-3 ETS1 CTSH HLA-DQA2 HLA-DQB2 HLA-DRB4 IL13 EVI5 TAGAP ZGPAT CFB TRAF1 TNFRSF1A TNFSF14 AHI1 TNPO3 LACC1 BTNL2 PUS10 TNIP1 HLA-DQA1 TNFAIP3 GSDMB CEP43 MST1
MMEL1 BACH2 GLIS3 ANKRD55 CD86 SIRPG IL2RA HLA-DMA CCR6 CD69 IFIH1 PRKD2 CYP24A1 METTL1 CDSN PSORS1C1 POU5F1 CTLA4 CBLB STAT3 SP140 PTPN2 TNFSF15 TCF19 SLC30A7
KIF1B BANK1 RNF5 BRD2 NCOA5 SPRED2 PPT2 CDKAL1 ZMIZ1 STAT2 LOC100506459 ITLN1 JAZF1 INAVA ATXN2L AGAP2 HORMAD2 SBNO2 DHX16 ICOSLG AGER TIMMDC1 MALT1 CD247 CD6
IGF2 PHRF1 DKKL1 MAPK1 ZNF767P SKAP2 ICOS RNASEL HLA-DPB1 PXK PLEK PVT1 ARHGAP31 CD40 CLECL1 CD226 SPATA2 MPV17L2 MERTK C6orf15 ADAD1 SLC15A2 UBASH3A BATF CIMAP1B
IL7R CTNNA3 MLANA ZFP90 LOC100506047 SLC44A4 IL17REL MACIR FAM107A HLA-F RPS6KB1 KCNMA1 ZBTB46 MANBA SOX5 PRRC2A HSPA1L WHR1 MGAT5 EPS15L1 SKIC2 HCG22 HACE1 PRKRA SPEF2
LOC100294145 NELFE SAE1 AK5 SUMF1 MSH5 MPHOSPH9 MYNN SNHG28 TMEM39A CLSTN2 SYK GRB10 ARHGEF10 GPC5 PVR ZNF433 KIF21B VAV2 TRIM31 KANK1 MUCL3 LINC01551 ASAP1 PDZRN4
CSMD1 LEKR1 NDFIP1 DNAJB11 RAPGEF5 RPL5 RREB1 RELN FCRL3 NRXN1 MOG C1GALT1 ALPK2 TRIM2 EGFL6 CHST12 PLCL2 NLRP11 CARMIL1 SLC24A3 TIAM1 TOGARAM2 TLL1 PCSK5 YWHAG
MET AXDND1 OPCML TG KPNB1 IL12A LOC100506023 NCKAP5 GPR75-ASB3 SAMD12 VTI1A POPDC3 POU2F3 FHIT DDX39B IMMP2L HSDL1 ETV6 CDH18 PCDH7 DYSF DIPK1A ELMO1 ERBB4 PHACTR2
HS6ST3 TRIM10 HDAC9 SDCBP2 NXN TBC1D4 CLDN14 RNF213 PARD3B TNKS SMAD3 EFNA5 APBB1IP MCTP2 CNDP2 GRM7 DGKQ DPPA2 PKIA HEMK1 RBMS3 CCHCR1 MAML3 GATC CYFIP1
NKAIN2 ALDH1A2 EVA1A HSD17B2 CD300A ZNF423 NSD1 CASK COL27A1 SLIT3 NPHS2 DENND1A ERG TGFBR3 LRRC4C PSORS1C2 ANKRD26P3 GRIK1 NRG1 GALNT17 CTNND2 STX8 E2F5 MAGEB10 TNP2
RBFOX1 TRAPPC9 ST6GALNAC3 LOC388210 CACNA2D1 CPVL MUC22 PTCHD1-AS CPE KSR2 ARHGEF12 CADM2 MUC21 SYN3 ZBTB20 CRACD CPNE4 AACS RIN2 BABAM2 ARHGEF3 TRIM26 ASB3 APOM DNAAF4
A2ML1 PLXNA2 CNTN6 ROBO2 OSBP2 NCF4 IL6 EPHA6 SFSWAP LOC158435 RPS6KA1 ARHGAP17 PPP3CA ZFP69 IL7 RAB3B HNRNPLL RRP1B ALK ARMC9 GFI1 AGBL1 KDM4C TSPAN16 IRAK2
GRIK4 GIMAP1-GIMAP5 DSCAML1 NOL10 TENM4 CENPM AGPAT1 CHODL RSPO2 NPAS3 C1QB SUSD3 DOCK2 SORBS2 CADPS2 FBXO32 USP8 HPGDS DNM3 LRRK1 UNC5B PTGER3 CTNNA2 ICAM3 PDZD2
CDH11 TTYH2 IL12RB2 HAPLN1 COL25A1 PAK5 TAFA1 MXD1 HDGFL3 DIAPH1 CYB5B LOC440600 KLRB1 DSCAM STK39

Gene set: abnormality of digit
A morphological abnormality of a digit, i.e., of a finger or toe. (Human Phenotype Ontology, HP_0011297)
Link: http://jjwanglab.org/gwasdb/gwasdb2/gwasdb2/go_trait/HP:0011297
